Gene set: HS895T
Species: Homo sapiens
Database: Harmonizome dataset CCLE Cell Line Gene Expression Profiles
Description: disease: melanoma (skin primary) (Cell Line Ontology, CLO_0004200)
Set type: cell line
Association: gene-cell line associations by differential expression of gene across cell lines
Measurement: gene expression by microarray

High expression (265):
PLA2G5, GALNT15, CST13P, MAGI2-AS3, UACA, DORIP1, NEXN-AS1, APOBEC3F, KRTAP4-12, ABHD5, LINC02875, SGIP1, WFDC6, SKIC3, IGIP, HERC4, FMO3, ANGPT1, DHX29, PDE5A, KRTAP1-5, DNAJB4, TXNDC17, BCL2L2, LOC100505841,
RAB3B, ARSK, ADH5, SPOCD1, KIF1C, NTAN1, CASP3, DCN, HRH4, COPS4, KRTAP1-1, NTF3, COG6, TMEM47, ARSJ, SOCS5, DPH3, BBS7, CHRM2, GALNT5, SLC35B3, SNTN, CORIN, EVA1B, FAM24A,
SLC25A31, LMOD1, PDLIM2, LOC100506530, HEMK2, WASHC3, PDCD1LG2, APC, RND3, HAS2, CCBE1, SPATA9, NUDT2, ATXN3L, IFI27L2, PSKH2, GLRX, UMODL1-AS1, AAMDC, ANXA2P2, TPM2, PHKA1-AS1, AZGP1P1, USO1, AOX1,
RARS2, SGTB, GAS6, TRPA1, SGCD, ANKRD13A, PGM5, ARHGAP22, DUSP14, CSRP1, SCN9A, PRKG2, VAMP5, IL6ST, TBC1D19, ANXA2P3, CSDC2, C1QTNF7, FOXL1, OR2J2, ZEB1, GLIPR1, RGMB, KCNJ8, ACTL9,
ADARB1, HCFC2, ADAM33, SPZ1, ANXA2P1, WBP4, KATNAL1, KPLCE, NEXN, OR6A2, ATP6V1D, TCF21, FST, A4GNT, SAMD4A, CPED1, MACIR, METTL22, FGF7, NIPAL3, GMNC, ADH1B, BDNF, TXNDC9, C1orf54,
XCR1, IFNB1, XRCC4, TMEM263, COMMD8, SERTAD1, MYL12A, TSLP, SSTR1, DSEL, NABP1, PDE7B, OSR1, SPINT3, STX12, MICU3, TMEM167B, KRTAP2-2, GRPR, TNFRSF11B, KCNU1, NDUFS4, PMM1, ZNF25, FNDC4,
LOC100130938, ACTG2, CLEC14A, TBX5, NDUFC2, SYNPO2L, CFAP299, TAS2R13, ASPN, IRGC, TRAK2, RGN, CHRNB3, CASS4, MOCS2, ARLN, CNN1, ADAMTS8, CCDC107, RAP1GDS1, YIPF5, LOC145783, ZC3H13, CCL8, TAGLN,
LOC100499489, MC2R, LBH, PGM3, MSTN, ITGB1BP2, ZYG11B, FGF5, LPAR1, CREB3, SMIM43, ARL1, PBLD, LOC100507165, SMURF2, NLRP10, ST6GALNAC6, POMP, CELA3A, SCARA3, WNT5B, ZNF23, SYCP3, EVI5, MRAS,
CC2D2B, ANKRD35, CHRM4, CNTN3, CSN1S1, GNPDA2, DDIT4L, KCNG2, LOC728392, ANXA2, MYL6, SCN4B, LOC401324, ARHGAP10, IRS4, CHN1, WFDC1, C8orf34, IRAG1, MAP3K7CL, DAOA, KLHL9, LARP6, DCST2, TMEM35A,
UBXN6, LCE2B, FGL2, MYOCD, FKSG29, PRPS1, PWRN1, SLC10A2, BEND2, CTSK, KCTD10, PAMR1, CASP12, RBM45, LRRC17, C1QB, LINC00161, GSTO1, SERF2, LYSMD3, CCND1, LOC100128993, RLN3, SAR1A, FMN1,
PFDN5, OFCC1, FAP, COPS2, ZBTB47, SERP2, HSD11B1, EIF2B3, KDELR3, GREM2, CCL13, INMT, BDKRB1, SECISBP2L, SEL1L2

Low expression (307):
DPYS, SART3, ADAD2, SNRNP200, PRKDC, CTCF, PTBP1, CBFA2T2, PYGO2, CFAP221, HCFC1, TMEM209, SRRM1, SPATA3, IMMT, CNNM4, TUT1, RPRD1B, RCE1, PELP1, GUSB, USP21, XPO5, OTOR, ADNP,
SPEN, CNNM3, NONO, CEP95, NUP214, CHERP, HNRNPA0, RPRD2, SHMT1, POGZ, C2CD4C, LPCAT3, RAVER1, PUM1, PPM1G, C14orf93, ALOX15, RCC2, PPM1L, TAF4, LOC100505474, POR, IGLV4-3, SAFB, SMG1,
TTI1, NCOA6, GPATCH1, SMG7, CBX4, CLCN1, ILF3, IGHV3-9, HNRNPM, SLC5A6, SF1, CDKAL1, ACTR3C, MOCS3, CHD4, YTHDF1, SRRM2, NUP160, RBM15, PAX5, RBM14, MKS1, ZC3H18, EMX2OS, DDX54,
ZNF749, PAN2, XRCC3, PIK3C2G, NCAPD2, DLX3, SP4, ACTMAP, DDX11, PERM1, LSM14B, ANP32CP, ZC3H4, IGSF9, KHSRP, SMR3A, TAF1, SAFB2, ATP1A1, KHDRBS1, EIF4A3, ZNF768, NUP205, PARP1, NASP,
B3GAT1-DT, SF3A1, TRPV5, PRRC2C, NPTXR, NELFA, SF3B2, PRDM15, TAF4B, HNRNPH1, DIP2B, DHX8, TUBD1, NKRF, ERP29, SLC3A2, HNRNPK, BAG6, PRCC, TCP10L, SNRPA, MTHFSD, DHRS13, TCF20, FUT2BP,
GEMIN5, FGFBP3, LOC100130987, LUC7L2, XRCC1, PPP1R10, ASXL2, TYR, NOLC1, TAS2R50, RNF186, GPR183, MTHFD1, TARS2, CPSF6, NUP62, AKAP1, PRPF6, TRRAP, MARS1, BICDL2, CPSF7, ZNF212, FAM117B, WSCD1,
COX15, GTF2E1, ZBTB9, TCOF1, SFPQ, NSUN2, ZP2, TM9SF4, EFTUD2, LILRA4, ANKS1A, PAGE5, USP37, PATZ1, KDM3B, ZNF474, ZBTB5, GPATCH8, RNF44, TMEM79, AARS1, SAP130, GTF3C1, NFATC3, PTGES3,
SSRP1, CD1D, MCM4, POLE, CAD, SRRM5, SFMBT1, EPOP, TSPAN15, MMP11, ATL2, USP42, KNOP1, CHKA, AIFM1, SF3B3, MLN, ADAM17, BCOR, LOC284837, CKAP5, ZNF384, SNHG20, MCM2, RBM48,
SMC1A, ZNRF2, ATG2A, RBM10, MDC1, TUBA3C, ADM5, NFYC, PRRC2B, ELAVL1, GGTA1P, SSH2, MIDEAS, LOC100130100, YY1, UBAP2L, KHDC4, LOC389332, LTB, LINC00313, DTL, UBR4, PAX9, SMARCD1, ZNF574,
KANSL1, POLD1, MCM7, RBBP4, KRI1, SRRT, SIN3A, AIMP2, RCC1, DPAGT1, RRP1, ABCA7, PTGDR2, MCM9, SPATA2, PWP2, DCAF15, UBN2, NCOA5, ADGRF5, CRKL, AMBRA1, AATF, GNAO1-AS1, SS18L1,
LMNB1, TMEM212, RBM22, WEE1, VARS2, ANGEL1, MACROH2A1, NAIF1, LBR, ATF6B, BAZ1B, TMEM151B, PRKD2, DYRK1A, SNORA64, CCNT1, SCD, PPP1R15B, SON, PRUNE1, YJU2, ATP13A1, INCENP, APC2, DCAF7,
VSIG4, NUP188, MSH6, MED12, NEMP1, WWC2-AS2, THEM6, MCCC2, C1orf35, TMEM97, PCBP1, REL, SPARCL1, MED13, ENTREP1, RMND5A, TPD52, EP300, ABCB9, DDX56, EHMT2, ZBTB39, TOP1MT, DCAF12, LOC729296,
THAP11, EXOSC6, WDR90, NBR2, FOXK2, ADAR, MED24
